Organism: Rattus norvegicus
Source: Rat Genome Database disease ontology annotations
Evidence codes: ISO sequence orthology

Genes annotated directly (2):
- Commd1 (copper metabolism domain containing 1): ISO from CTD PMID:17919502
- Dnm1 (dynamin 1): ISO from CTD PMID:18806795

Disease: Dog Diseases
Diseases of the domestic dog (Canis familiaris). This term does not include diseases of wild dogs, WOLVES; FOXES; and other Canidae for which the heading CARNIVORA is used.
Identifier: DOID:9006855
Synonyms: Canine Disease; Canine Diseases; Dog Disease
Parent terms: is a Animal Diseases
